Set: NEUTROPHIL
Species: Homo sapiens
Database: Enrichr library ARCHS4 Tissues
Set type: genes most highly and specifically expressed in a cell line or tissue across uniformly processed public RNA-seq samples
Resource: http://amp.pharm.mssm.edu/archs4

Genes (2316):
PRR7, TSSK4, DRC7, B3GALT4, ADM, PRMT1P1, FCGR3A, ADGRE3, DCST1, SPACA7, MTND5P12, RPL23AP64, ST6GALNAC4P1, SLCO3A1, OLR1, LOC102723475, PLCB2, FAM209B, SLC15A3, STK10, MCTP2, VPS37C, DUX4L37, FRY, CHIT1,
ATP6V0CP1, DNASE1L2, SEMG1, ATG2A, ZBTB34, AOC3, FCHO1, RUNX2, CSF2RB, H2BC4, MTCO3P5, ZNF487, TNF, H2BC18, VNN3P, OR6K3, CXCR4, CICP23, MED26, NR5A1, TMEM86B, CRIPTOP5, CHRNE, RPL23AP92, TMCO6,
CLEC4A, ZPR1P1, TM6SF1, KRT18P61, RPL23AP1, CYP27A1, FAM53B, UNC93B1, FAM170B, UGT2B4, PTTG1P1, CLC, TSPAN16, ABCC2, LYG1, FAM86B3P, GPBAR1, DHRS9, FAM174A, C1orf74, CNN2P9, CHRM4, OLFM4, TNFSF10, RPL34P22,
CIDEB, QPCT, SDCBPP3, UGT2B28, FGR, KY, DOK3, MTCO2P33, CPEB2, SPESP1, KLF2, GPR27, F2RL1, FTH1P20, TIGD4, S100A9, PRDM10, MXD3, FPR2, ADGRE5, IL17REL, CDC42P2, JUNB, RFX1, OR2R1P,
IFITM9P, KRT8P26, RPSAP75, ANP32AP1, TRERF1, FRAT2, R3HDM4, S100A8, CFAP144P2, GOLGA5P1, ACP3, RNASEL, CST7, GOLGA6D, RGS14, PRSS53, IL9RP4, ETV7, ULK1, SEMA4B, CLRN1, TMEM132D, DYNLT3P2, AGAP7P, TEX11,
IL36R, CYP2W1, CTRL, SWT1, ASPRV1, ZNF597, LRRC37A15P, SEPTIN7P8, EXOC3L1, SEPTIN14, S100A5, OLIG2, IGSF6, RBP7, ABCA7, SLC45A2, KCNQ1, AMPD2, OR6R2P, RPS15AP16, PDE6H, TAPBPL, CORO7-PAM16, LSP1, ACTBP14,
CNN2P6, ALG1L7P, KCNG2, DCAF13P2, CLEC4C, ITGAM, FSCN3, AOC2, PCNPP1, BTK, SRXN1, HOXA4, CTAGE11P, TET3, TNNT3, TEPSIN, CEACAM21, ANKRD34B, MOB3C, ADAM8, FDPSP3, P2RY2, LIPM, GGT1, TAS2R41,
CTSS, TNFSF12-TNFSF13, TMEM154, PARP4P2, CICP19, CPT1B, HTR5BP, IL9R, FAM197Y6, OMG, HERC5, PHF24, PARP10, F5, SNAI3, ZBTB49, FOXI1, ACP7, ARGFXP2, FFAR3, MTATP6P26, S100Z, MTND6P9, IFNL1, SPECC1L-ADORA2A,
CERS3, MTCYBP3, FRAT1, FBRS, ITGAX, RAB37, AGRP, MTND5P32, PIK3AP1, NRBF2P4, SERPINE3, SPATA2L, CCDC146, CKLF-CMTM1, GPR162, TMEM185B, DDX43, NPL, FTH1P10, SDR42E1P5, CICP9, C1RL, LDHAP2, MYBPC3, STX3,
TAS1R3, H3C15, H4C8, PGLYRP1, ZNF524, HES4, KRT18P4, PLK3, SPI1, TOR2A, LDHAL6A, ENKD1, CCL3L1, GUCY2C, AMD1P1, LSMEM1, HCK, ARPC3P1, PROK2, SLC22A13, RNF44, PPP1R3B, FMNL1, LOXHD1, LTB4R,
ZMYND15, SLC25A37, CFLAR, RPL7P18, AIF1, PSMD8P1, SLC2A14, TNFSF8, TMPPE, IRAG1, INSC, AURKAP1, LYVE1, CYP7A1, GLI1, NPBWR2, QTGAL, BORCS8-MEF2B, RIGI, MTCYBP11, FRG2B, PPP1R9B, WARS1P1, FAM157A, HCAR2,
MTND5P15, GAPT, GCA, MTND4LP7, ZNF710, IMPDH1P10, PIK3R5, TATDN1P1, TMX2P1, ABCG1, CD46P1, GTF2IP5, SLC25A52, NONOP2, CD274, CCL3L3, CLEC12A, RPL23AP87, RPL5P7, CYP21A2, PIK3R6, ZNF415P1, OR8R1P, HNRNPA1P76, FCER1G,
SORL1, SOD2, SDCBPP2, ZNF641, TICAM1, MYD88, BTN2A2, CICP4, HCG4P5, ZDHHC4P1, ZSWIM4, FTH1P1, ADGRE4P, DEFA4, OR7A5, MNDA, TP53I11, CRISPLD2, NCF1, SLA, RNF39, RBBP8P1, CEACAM6, CICP26, CSGALNACT1,
RPL21P44, ARL4AP2, KRTAP16-1, HLA-E, IKZF1, ACSL1, BICD1P1, MMP25, IL4R, CSNK1A1L, SLC16A3, EEF1DP7, CNN2P1, CCDC71L, RIPK3, CALM2P2, SYTL3, GARIN1A, CD300C, ANKRD55, TBC1D10C, CARD16, POM121B, P2RY14, SEC63P1,
MPZL3, MTCO3P23, EFCAB8, GBGT1, ARMC7, DHRS12, PLIN4, NIBAN1, ERN1, IGSF23, DAPP1, NYX, TMED7-TICAM2, ZRSR2P1, RASAL3, BTBD6P1, TCF3P1, TARM1, BORCS6, SMG1P2, OR2B6, SRSF9P1, SAMD9, CACNA2D4, PP2D1,
ZNF787, SLC12A9, TXLNB, ZNF699, TDRD7, DBIP2, TRPV5, CCDC71, DOCK11, ZNF467, TRIM21, PAICSP1, STX11, CICP6, ZAR1L, TSPEAR, PADI2, UBE2Q2P9, IL5RA, RASGEF1A, NFKBIE, SPATC1, TENM1, SP2, AIM2,
POU5F1P6, CDC42P4, ENTPD2, PPP1R2P6, ART1, BPI, DEFA3, TNRC18P3, LYPD8, NFIL3, RETN, RPS6P16, SLC22A1, ITPRIP, OR2W6P, GPR132, SLC45A4, SDCBPP1, CYP17A1, LAPTM5, RCBTB2, CBLN2, FTH1P21, UNC93B3, ASTL,
FYB1, USP8P1, XPO6, SNRPEP9, NUAK2, ITM2BP1, RPL12P44, APOM, DYSF, TUBB8B, CCL4L2, TIGD7, RPL23AP47, USP32, CEACAM1, SLC22A4, CC2D2B, CCDC9, MGAM, VPS26AP1, ENPP7P2, HNRNPA3P15, NCR3, ST6GALNAC3, FCMR,
TUBB1, TMEM253, PANX2, GOLGA8H, NDUFB4P11, ZNF804A, FTH1P3, CISH, CYBB, RPL7AP10, RPL21P123, EFNA4, IRAG2, CFAP45, CEACAMP3, SUMO2P19, ZDHHC19, ASLP1, A3GALT2, OLFM5P, LINC00265-2P, MOB3A, TUBA4B, SLC43A2, DDX18P1,
RASGRP4, RXRA, NINJ1, BTNL3, SLC6A6, KRT18P31, RPL12P27, STMN1P1, ROPN1L, MTND3P10, IKBKG, PRDM8, MAST3, MAP3K8, HRH4, PAQR6, EPOR, XKR3, SEMA7A, TAS2R62P, HSH2D, SNN, TG, METRNL, IL18RAP,
G6PD, TNFAIP6, ARAP3, NINJ2, HAUS1P1, GTF2IP14, UBN1, RNF24, GAB3, MPZ, BMAL1, GRK2, RNF103-CHMP3, C9orf72, TRPM6, PUDPP2, ARAP1, RILP, TAS2R39, MYBPH, LMTK1, RNF166, IFIT1P1, SIPA1, LRP10,
ST3GAL1P1, RAP1GAP2, FBXO39, SH3BP1, IRGM, ABCB11, SVIL2P, CHI3L1, NFKBIL1, IMPDH1P11, CMTM1, RGS19, RPL23AP45, RTN3P1, AP5B1, TTLL2, CDCA4P4, TLR6, PRR9, PBX2, CCRL2, POU1F1, CICP14, SPATA31A7, H2AB3,
BCORL1, SIGLEC10, SLC67A1-AS, SCARF2, DUX4, CARD9, TLR10, ATP5F1AP7, KIF21B, UBE2D1, PARD6A, SYK, TSC22D4, AANAT, KRTAP10-2, GMIP, ITGAL, MTATP6P24, PIWIL4, OR7E100P, TCAP, DISC1, RPS15AP36, FAM43A, ADGRG3,
RBM17P1, RPL35AP26, HSFX1, PRKAG3, MEGF6, NSUN7, TSSK1A, PLEKHO2, RBM17P2, ELANE, ANKRD33B, ZNF586, AVPR2, LIPN, MIX23P1, HNRNPH1P1, PRAM1, CLASRP, PPIAP29, ATP5MC2P3, PGPEP1L, REM2, AFG2B, TP53TG5, HNRNPKP4,
CIMAP1B, FAM27E3, GIMAP8, EFHD2, CRACR2B, CCDC88B, IFITM4P, RGL3, CASP8, BTG2, ADCY10P1, NME8, DEF6, LTB, EFHC2, NDOR1, NFE2, ATP8A2P2, RHOXF1P1, BNIP3P40, MRPL42P2, CYCSP52, NT5DC4, RNASET2, BTN3A3,
KRT18P34, GALNT3, RNPEPL1, FTH1P7, FLT1P1, CDADC1, GPR141, GUCA1B, NHERF4, LILRA4, TUBBP5, COQ10BP2, SERPINA2, STEAP4, ZNF137P, TMEM170B, NLRC4, SETP11, FTH1P12, OR7E140P, MAP3K3, HCLS1, ERP27, ZNF668, CNBD1,
METTL21EP, OR10V2P, ZBED10P, H3P44, N4BP1, RAB20, IL33R, FAM91A3P, PARVG, PPP4R1L, ZNF319, SOCS3, ATP2C2, PRRT4, SELP, LGALS12, IL1R1, PFKFB3, ICAM1, ACTBP8, NUTM2G, LY75-CD302, FAM231B, SEPTIN14P19, MTND4P22,
SERPINA11, ANKRD22, SYCE3, CDC42P6, LILRA6, MCEMP1, CASP1P2, MYPOP, RAB19, OR7E110P, PPP1R18, YWHAZP2, UNC93B2, NDUFB8P2, GMEB2, SPDYE18, RBM47, BEND3P3, DCAF15, DDX10P1, SASH3, CXCL16, CYP4F2, ACTG1P3, CTBP2P8,
TMCC3, NBPF25P, TREM1, TCN1, GPR65, CRTC2, UBE2SP1, VPS9D1, AOAH, ARG1, CD300LF, FAM3D, TICAM2, DPEP2, ZNF341, TAS2R60, PSG6, PAIP1P1, H3P16, ZBTB22, PREX1, GDPD3, ALX3, H1-7, FAM86C2P,
NLRP9P1, NCR1, PABPN1L, ARHGAP4, RELL1, ELL, ISY1-RAB43, OLAH, IFITM8P, CLEC7A, BLZF2P, KIAA0825, PELI2, PPP1R2P1, NLGN3, LRRK2, LAT2, PXN, EMBP1, FCGR2A, H1-6, ANP32D, H2AC6, IQCN, FERMT3,
ICAM3, TSSK3, CDC42P5, TBC1D30, ARHGAP25, TPST1, SLC31A2, CDH23, CLEC2B, RNF19B, CCL4, SLC22A15, PTP4A1P1, GK, KCNS1, LONRF3, LPCAT1, SCML4, HTATSF1P2, LILRA2, CD1D, NPM1P52, APBB1IP, CCR1, CENPUP2,
PIP4P2, PLAU, FCGR2B, TMEM81, MCCD1P2, GPSM3, CXCL6, HMGB3P24, H2AC18, BNIP3P11, P2RY8, PRKCD, HS1BP3, INSL3, RPL30P7, EBLN2, STXBP2, MARK2P8, RPS2P32, MSNP1, ABI3, ASCL2, RNASE2, SERTAD3, OSCAR,
NHS, CEP295NL, CIB3, CHST11, BIN2P2, FOSL2, PLBD1, HMGB1P20, LRWD1, CLEC17A, STPG2, HDAC10, BMX, PIK3CD, PPP2R2DP1, BIN2P1, LCP2, ATP2A1, CLEC4D, MTND5P2, GCSHP4, HMGB1P3, UNC93B5, SLC15A4, GLULP4,
MAP2K3, GNA15, FCRL1, RPL12P7, ARHGAP30, IFIT3, NBEAL2, MAFK, DNAH17, ABHD3, CFL1P5, CEBPD, GVQW1, TAF4, IGF2R, CLEC1B, SLC36A1, PTGER4, HEXIM2, OCM, LIN7A, APBB3, PPP1R26P1, WDR86, CD48,
NCF2, F8A1, DOCK8, ADAM3A, LRCH4, SUSD3, OR6N1, LSM3P2, TRIM80P, CBX1P4, GCM1, KLF7P1, PTH2R, DYRK1B, ACTN4P1, ALG1L13P, INO80B-WBP1, PGGHG, ASMT, RPL22P18, ST8SIA4, ZNF658B, F12, RGL2, HCG4P11,
RCN3, FTH1P11, IL24, HNRNPLP1, ACRBP, BATF2, KCNE3, ITPRID1, RGPD1, OR10AA1P, PPM1M, SAT1, FCGR1BP, TIFA, XBP1P1, IGHEP2, ZFP36, NFKBIZ, BBC3, ZSCAN16, PECAM1, KLF17P1, GNGT2, HNRNPABP1, CFP,
SELL, LYPD3, MTND5P28, GABRR2, BTN2A1, BTN2A3P, ATP2A3, WIPF1, TREML4, CAMKK1, MTND6P5, TP53INP2, FOLR3, GCNT1P3, MX2, ETNPPL, TPT1P10, AGGF1P8, GZF1, TBC1D3C, SGK1, AK4P4, NCAPGP1, CYTIP, MBOAT7,
LST1, CBX7, TYMP, NABP1, CYP2T3P, RPS6KA1, NKAPL, TSPAN2, SLC10A1, DTX2P1, ZNF296, PLPPR2, IFITM5, SUSD2, HNRNPA1P59, FGL2, PARP8, NOD2, SH3RF3, PTENP1, TNFSF12, ELAPOR1, SIGLEC16, TREML5P, SLC11A1,
BEST1, RASSF2, TLE3, NTSR1, RPS10P5, USF1P1, FCGR2C, UBE2D3P1, CD200R1, SETP9, FTOP1, PRR14, IL1B, WAS, DHRS13, PRSS41, CBX1P2, PTGDR2, ABHD5, TCP11L2, FAM231D, HLA-T, ANXA3, SMAP2, UBAP1,
CCL3, OR52K2, CLXN, GPR17, CNTF, CNGA4, OR52K3P, HK2P1, KRT8P33, RIPK4, GLRA3, REPS2, SLCO4C1, YAP1P1, KRT8P50, KIF27, PELI1, NLRP9, TBC1D2, MTCO2P11, CR1, HLA-P, CD177P1, GOLGA2P4, PIP5K1B,
SLPI, RPGRIP1, KCNH7, IFIH1, MASP2, EEPD1, PSMD10P1, CELA2B, CAP1P2, TDRD9, GIMAP4, MYLIP, SLC6A12, ENPP7P6, OR52P2P, MICD, AKR1C7P, CD300A, MYO7B, RFX2, SIGLEC8, TECPR2, KISS1R, NPM1P26, TBKBP1,
SH3GL1P1, MTND3P12, STIMATE-MUSTN1, NLRP7, VSIG8, IDO1, BTN1A1, PCP2, CX3CR1, SPDYE4, KCNJ1, SEC14L1P1, FBP1, KCNE1, MED6P1, ADRB2, PLGLB2, AMDHD1, CACNG6, DRICH1, ITGAD, CDC14A, P2RX1, FAM8A1, SEMA4D,
ANPEP, GAB2, MYADM, BNIP3P24, MTCO2P5, CCNG1P1, SMIM35, OPLAH, CLEC4E, GLT1D1, RRM2P3, PADI1, RNF169, MTND2P26, CICP11, RAB39B, BRI3BPP1, EGR3, SAP18P3, M1AP, SIGLEC22P, DCAF4L1, MTATP6P11, ZNF267, CRIPAK,
CLEC18A, ITPKC, RAB35, RPS4XP1, RPS23P9, CAPNS2, B9D2, TSPAN32, CD300LD, PTGES3P1, UNC13D, BGLAP, OPRL1, LINGO3, RESF1, ST20-MTHFS, HMGN2P3, PLGLB1, HNRNPKP1, ALPL, RNF144B, LPCAT2, GVINP1, IL17C, CALML4,
LRP5L, UPK3BP1, TRIM62, UNC5CL, MMP8, TATDN2P2, RELT, FOXO4, ZNF230, UPK3A, ZNF552, CD302, HMGN2P5, RAB11FIP1P1, RPL12P32, TBX19, FTH1P5, PRKXP1, RAP1AP, NATD1, NAT1, BTLA, HLA-G, BCL6, OASL,
HCG27, OOSP1, ABHD17AP5, GJB6, FES, MTND4P26, H3C14, LGALSL, ZFP69B, FAM86EP, WFIKKN1, CCR3, SUCNR1, CSNK1G2P1, BCAS2P1, ZNF80, H3C9P, MMP9, SFN, PPP1R35, SEMA4A, GRK6, ALPK3, ADCY4, LYST,
FBXW4P1, CICP20, MTND6P18, PRELID1P1, SAMD11P1, TAGLN2P1, HACD4, RPSAP22, NLRC5, TMIGD3, CFAP144P1, PMS2P9, BNIP3P26, CFAP119, TNFAIP3, HMGB3P4, SOCS5P4, SLC9A1, ADAP1, ADGRE2, IFNK, CA4, CDH26, HSD17B1P1, RPS12P24,
PHB1P6, VN1R42P, HNRNPA1P49, LRRC18, RASSF3, MIDN, UPK3B, RXFP4, PDLIM7, SH2D4B, SIGLEC7, MRGPRE, PEBP1P3, ENDOU, TOX4P1, ELF4, PPP1R3D, PRDX3P1, PYGM, TYROBP, FDPSP7, MTND4P15, SLC2A3P2, MAGOH3P, ARPC4-TTLL3,
PTPRJ, MBD6, NFKB2, ARHGAP27, ZNF155, KLF16, LTC4S, SCRT2, DUXA, OR52K1, TATDN2P1, MINDY1, SPDYE15, ZNF316, MTND4P14, ESR2, EGR2, SULT1A2, RPL9P33, RAB24, SAMSN1, TESK2, ZNF81, ZNF831, C3orf86P,
MS4A4E, OLIG1, RPS10-NUDT3, RIN3, ATF4P2, INSYN2B, ERV3-1, RPL23AP24, SH3BP5L, UBE2SP2, MAP1LC3A, CD53, RPL39P18, HPSE, KRT23, MS4A3, NTNG2, PROX2, HSPBAP1, LFNG, TSHB, RLBP1, CD101, PROCA1, PCDH12,
JAML, IMPDH1, INKA2, NHLH1, ADGRE1, SPDYE6, GZMM, MTND3P13, IRAK3, SYCP2, H2AB1, CD7, ISG20, B3GNT8, RTEL1P1, OR10V3P, ZNF438, SMTNL1, RPS16P5, TNFRSF14, KCTD9P1, OXER1, SIGLEC18P, CYP2A6, LPAR2,
P2RY13, SSTR3, OR52B2, TEDDM1, ARMC2, CD55, MTCO1P17, CR1L, CSNK1G2, CYP2F1, SERPINA9, ARRB2, SMPDL3B, NBPF2P, PXT1, MTND1P11, OR52W1, FLACC1, CEBPA, LCN2, KARS1P3, SLC22A20P, OSGIN2, BTN3A1, OTX1,
EHBP1L1, ZNF625-ZNF20, KRT8P46, ZNF516, IL18R1, GADD45G, PROKR2, GPR160, NAP1L4P1, TUBB8P7, KRT13, GPAT3, CYRIA, LRRN2, CARD17P, SLC49A4, PLAC9, SP140, TRPM2, SLC18A2, SPATA32, FITM1, P2RY10, MYO1F, EVI2A,
SLC26A8, MTCO3P17, CLTCL1, AOC4P, TBXAS1, ERF, ZC3H12A, PLSCR2, MICAL2, GBP2, CFAP184, FABP6, PRSS58, SLC2A3P4, FDX1P1, OSBPL11, CADM4, GPR68, MAP2K4P1, IL9RP3, PPP3R2, CAP2P1, ZNF628, TLR2, CYCSP40,
DNAJC19P5, PDK3, CFD, TLR5, CXCR2, APOBEC3A, ALPK1, TREML2, CHRNB2, RTN2, IRF7, BMP6, AGER, PLAAT5, APOBR, ZSWIM3, SIGLEC17P, KCNH3, LYN, ECE1, CMPK2, SAMTOR, ADCY10, CTAGE12P, XKR8,
FAM185BP, TMEM140, TGIF2P1, PTPRVP, DEFA1B, CFAP58, HAS1, CABLES2, PTGS2, PPIAP9, SKAP2, B3GNT5, PROC, MIA-RAB4B, H1-12P, INHBB, LY6G6C, MARK2P6, MFSD6L, LILRA3, GBP5, FCGR3B, CKAP2P1, SLC9A8, IFITM2,
IL13RA1, SUSD6, ARHGAP45, ORM2, ADORA2A, RNASE6, DBIL5P2, RPL26P9, KRT8P1, PGAM1P11, MTCO3P11, NPIPB9, SCOCP1, TLDC2, LTB4R2, PTPN22, PI3, CSTA, TMEM92, GUSBP3, H2BC7, PYGL, FCN1, LGALS9B, CIC,
RPS23P10, FAM197Y8, ABHD16B, FNDC9, UCP3, TMEM45B, TMEM121B, TMEM91, CNIH2, TBC1D25, NRADDP, SH2D3C, LRRC46, C4BPA, BNIP3P25, IL10RA, AHCYP2, TRIM34, FCGR1CP, CD5, VAMP1, IER3, MADCAM1, CICP13, YBX1P4,
RCBTB2P1, SEC14L1, KDM1B, DYNLT4, PCP4L1, RAPGEF3, TNFRSF10C, ALG1L3P, CUEDC1, RPS18P1, ENPP7P12, CXCL1, NRBF2, POLHP1, YWHAZP5, CYP21A1P, NLRP12, SPRY3, TNFAIP2, CEACAM3, DNTTIP1, CETP, RGPD2, CLEC1A, NCF4,
DPRXP3, SUGT1P2, CBLIF, LITAF, TAC4, PPCDC, S100P, CLEC18B, STK24P1, MBOAT4, RPL4P6, ANKUB1, SUMO1P1, SIRT6, SPATA20P1, BASP1, PRKCB, HNRNPA1P52, RWDD4P1, KCND1, SLC25A1P1, OR5BT1P, NAMPTP1, FBXL13, DENND3,
ATG12P2, OR1F2P, HSPB9, ZNF185, MTND3P9, MEFV, TAS2R38, YWHAZP6, OR52B4, CEACAM8, NADK, RALB, IL6R, GRAMD2A, RGS18, PNPLA1, GRAMD4P7, PRR5L, MRPL53P1, IL1RN, MBOAT1, MROH5, CBX3P2, CASP4, AGAP2,
YBX2P1, RAPGEFL1, RPGR, SLC25A47P1, OGFRL1, WWC3, NRBF2P5, PLIN5, CD177, SLC6A13, ZBTB47, PPIF, FAM106DP, PILRA, MC1R, CHST7, TUBB4BP2, FAM209A, CXCR1, UNC5A, PTAFR, PLET1, IPCEF1, NCF1C, DOCK5,
MED25, CLEC12B, SECTM1, GPR42, MTND2P40, GYG1P1, KLHL15, TFE3, H2BC12L, PLB1, TEC, ITIH4, BCL3, KRT8P43, SSH3, PTPRE, GYG1P3, IZUMO4, RPL7L1P3, ST6GALNAC2, TAS2R40, BIK, ARID5A, CDKN2D, PDPK2P,
SIPA1L2, MAP3K5, SLC12A6, DPRXP4, SLC12A1, TAS1R1, FPR1, ST3GAL4, NFKBID, OSGIN1, DHFRP2, CHKB-CPT1B, B3GNT9, CAMP, NFAM1, DDX11L2, NOXRED1, KCNJ15, FBXL9P, COL9A3, LILRP1, XKR7, DNAH1, MPZL2, HHIPL1,
DEDD2, DCST2, CBX8, AVIL, TRMO, PLGLA, YWHAQP7, FAS, ALOX5AP, DDX39BP2, SETP17, CTDP1, TRANK1, EHD1, RAB36, HNRNPCP1, SIRPB3P, TLR4, ALOX12P1, CASP1, PIK3CG, C5AR1, IL27, CXCL8, H2BC20P,
POC1B-GALNT4, TGM3, BEAN1, TBC1D3P5, IFIT2, CCDC13, KRTAP4-16, MTX1LP, NOTCH1, CRISP2, USP32P3, INTS6P1, CEBPB, SNX32, NAMPT, MPP7, SMCHD1, NLRP6, SPATA45, GLIPR2, OCLM, SOWAHD, ORM1, ZNF222, UPF3AP3,
LTF, SIRPB1, NBPF7P, MGAM2, DAPK2, VSIR, H2AC19, PNMA6A, PCDHB19P, PHOSPHO1, NPEPL1, LRG1, ACTBP1, PLEKHA3P1, RAC1P2, PGLYRP4, RBMS1P1, USP35, DPRXP6, FGD3, NBPF26, TFEB, IRF1, CBX4, MTND5P24,
DENND1C, MROH6, PRDM1, TGFA, PRAC1, TRIM39, PRADC1P1, DDX60L, ZNF890P, MAP1LC3B2, IMPDH1P4, IQSEC1, CYTH4, HCAR3, MTCO3P43, EPHB1, BTNL8, CA15P1, SULF2, SLC5A9, MTND5P14, HMGN1P3, CCIN, PPIAP20, OR56B4,
SPDYE1, PHB1P9, DEFB122, PRKD2, CYP2D7, IL16, ARHGAP19, KRT18P57, EBAG9P1, RGS2, EIF4E3, ANKHD1-EIF4EBP3, UBALD1, SAP25, FUT7, LINC01347, PRSS51, CEP19, STK40, SNX20, RNF175, TAGAP, NODAL, SLC4A9, HLA-U,
LARP1P1, MEF2B, ZNF784, MTND4LP14, FHL3, NEFLP1, KIAA0319, RBM44, MTND3P23, KLF5, H2BC12, DRC12, DSTNP1, EIF4BP9, ATOSB, RCVRN, DHX34, FTH1P8, GLULP5, VNN1, SCO2, ASB9P1, AGAP4, TLR8, ANTXRL,
CMTM2, SDHDP6, ST20, UBE2FP1, DLEU7, SIGLEC5, PLG, FTH1, FCER2, LILRA1, SBNO2, SLC49A3, DHX58, ARRDC5, AGAP10P, RPS2P44, TGM1, FCAR, ACTG1P15, GTF2IP23, TREML1, SLC6A6P1, SLC35E1P1, DUSP2, SCARF1,
DGKZP1, KIAA0040, ASF1B, HORMAD1, LIN37, RPS29P12, PISD, CREB5, ZFP92, CICP3, CCL23, AMPD3, TMEM120A, FCF1P7, WDR45BP1, CDC42BPG, TBC1D29P, GBP6, ZNF763, DUSP13B, RPS4Y2, HSPE1P18, POU5F1P3, TNFSF13, CCNJL,
MED28P1, CPLX3, TNNI2, CORO1A, NHSL2, CLEC5A, CLDN10, GPR79P, CICP16, DNAJC25-GNG10, FTH1P15, ARHGAP9, CBFA2T3, GADD45B, KDM6B, PPP1R14BP3, VAV1, TMEM88, PF4V1, ZBTB7B, PADI6, PTPRC, ALOX5, FCHSD1, RAB44,
NRBF2P3, AMDHD2, RAPSN, HLA-B, TSHZ3, SOCS1, SEC13P1, PSTPIP1, CRYBA1, ARHGEF40, INPP5D, LYSMD2, HSPA6, TRAF3IP3, ZC3H11B, DPPA5P4, TTC9, YWHABP2, NRN1L, GKN2, ATF4P1, CDK3, CSF1R, BASP1P1, LRRC70,
SPINK8, EVI2B, LINC00266-2P, PRSS36, RPL23AP30, MKNK2, LRRC4, CTAG1A, PRSS33, GPR84, VSTM1, COL18A1, MUC21, BZW1P1, RPL7AP65, CACNA1E, ALDH1A2, C5AR2, AMZ2P2, CPPED1, TLR9, FAM169BP, TNFRSF8, CHRNA10, RPL7P17,
CYP4F12, CASZ1, KATNIP, ATP5PDP4, ZNF705A, FBXO40, PDE4B, H3P12, SHKBP1, OR9A1P, CD93, HLA-DOB, PLCL2, SLC19A1, RAB11FIP1, RHOXF1P3, RPL23AP66, GCNT7, RPS3P2, CNTNAP3, SSH2, KLK4, CDA, CLEC2A, SAMD9L,
SPOPL, CD58, TMEM164, SLC16A5, BRWD3, IL1A, GRK6P1, BST1, RAB4B-EGLN2, TGM4, EVA1B, HSPA7, KLHL2, RPL18P10, BEGAIN, TRIM25, CTXN2, DOCK11P1, WDFY4, HK3, ZXDC, GHRL, DNAJA1P3, GAPDHP14, SSTR4,
LAPTM4BP1, HOXA2, SRGN, TGFB1, IFIT1, CICP18, RPL36AP15, RFLNB, MPEG1, TMED11P, TNFRSF1B, DRC1, BICDL2, MSRB1, GLYCTK, SLC2A9, NLRX1, F8A3, MME, ADGRF5P1, SPATA2P1, PIGHP1, MMP24, MTCYBP23, CYP2F2P,
BIN2, SIRPB2, DOCK2, RNASE10, GP1BA, VN1R83P, CNTNAP3B, GTF2IP12, CSF2RA, IL17RA, HLA-W, GBP1, PLAUR, KCNE5, COX5BP7, GPR75, ZBP1, RPL7P57, GNMT, OR2B11, PBX2P1, LRRFIP1P1, GATA1, KRR1P1, SPATA1,
FCF1P1, BCL2A1, NUTM2HP, ABTB1, SMPD2, RBKS, ATP5MC1P3, G0S2, ADAMTSL4, RGS17P1, MTCO3P29, REXO1, TULP2, ZMYND10, HMGN2P8, ELMO3, TKTL1, SERPINA1, KLRF1, HELZ2, SELPLG, ZNF117, TBPL2, SLC16A6, DMRTC2,
LCP1, NR4A2, HSPA1L, SUCLG2P2, DEFA1, ISL2, RSPH14, PABPC1L, TACSTD2, PLEKHG6, GALNT14, HPD, CYP2D8P, NDEL1, CXCR2P1, MOXD2P, RPS12P28, MROH3P, AGAP13P, S1PR4, RNF149, WFDC5, MAP2K1P1, ODCP, NUDT16L2P,
ANXA9, TLR1, RPS2P45, CCN3, LRFN1, TBC1D3B, CD300LB, CDC42EP2, PATL2, KRT26, HNRNPA3P2, OR52I2, GNRH1, LIMK2, ACTBP9, RNASE3, CSF3R, ZDHHC18, IPMK, MAPRE3, SIGLEC14, IL1R2, GPR19, KATNBL1P6, OR52B3P,
MARK2, SH2B2, TSEN15P2, APOBEC3B, PDLIM1P4, RHOXF1P2, CEBPE, DUX4L50, UNC119, CASS4, MEGF9, AKNA, UBALD2, GTF2IP9, KCNK7, ZNF182, H2BP6, GTF2IP20, H2BC21, OR51R1P, KRT18P8, HVCN1, PTP4A3, SLC22A14, VNN2,
ALOX15, FCGR1A, SIGLEC9, SPAG6, ZBTB48, CA15P2, IL3RA, ITGB4, TREML3P, SUMO4, SYT2, PFKFB4, FOSB, HLX, BAIAP3, RUFY4, CAPN3, PHB1P5, MAML3, NLRP3, SOD1P1, MCL1, CYP26C1, STAC3, TIPE2,
TMEM234, NACC2, CLEC9A, HMGB1P9, H3P36, PTTG2, KLHDC7B, ERMN, RELB, CHMP4BP1, THBD, USP6, ABTB2, CSF2RBP1, CRISP3, F8, TIGD3, KRT8P42, CD14, JAK3, BATF, XPO6P1, OR52M2P, DPEP3, CCDC121,
CIMAP1A, KLHL2P1, CHST15, DGAT2, VCPKMT, CICP24, DGKG, RGL4, CYSLTR2, VASP, CICP5, GLULP3, KDM7A, BRICD5, ANKRD44, LILRA5, TBC1D3L, C3AR1, C4orf33, FAM229A, RPS12P20, DNAAF11, LGALS9C, POFUT2, TMEM252,
CATSPERH, RASGRP2, NUTM2B, SNX10, DTX2, TXNDC2, SIRPD, CPSF4L, MNMIP1, UPB1, PABPC1P3, CASP5, PLXNC1, DDX3P3, SIRPA, NUTM2D, LY96, JDP2, FUZ, CYP4F10P, OVCH1, ZC3H3, PHC2, AQP7, IFITM10,
PTPN6, EIF4EP1, NLRP1, RPS20P31, PEX11G, FNTAP2, STARD5, ZNF446, GPR61, MARK2P17, PGDP1, TMEM71, RARA, H2BC19P, LRRC25, ATP5F1AP10, NDE1, OR6K4P, SLC18A1, OSM, HOXA1, DNAJA1P2, SKP1P1, GTF2IP13, INAFM1,
HAL, IKBKGP1, WLS, LMAN1L, FTH1P16, NCF1B, DCDC2B, CTBS, TAFA2, CYP2D6, LMNB1, ECHDC3, CICP27, TCIRG1, GPR87, MARCKSL1P1, RASSF5, RAB43, CLEC18C, ALOX12, PRPS1P2, CNN2P4, NECAB2, ITGB2, DNM1P33,
SPATA2, AGO4, UBQLNL, HLA-C, LILRB5, UBTD1, LCAT, PADI4, ADAMTS7P1, CYP4F3, GNAT2, ADORA3, FFAR2, CCDC70, GRAMD1C, PLEK, SYNJ1, COL9A2, CRACDL, RFPL3S, CYP2T1P, CENPCP1, OR5BK1P, CSRNP1, LY75,
ATG16L2, ARSA, ATP5MGL, PNMA5, ZNF646, YPEL3, CCDC17, SMIM9, SESN2, DPRXP2, ZCCHC2, ZNF865, DNM1P34, ARL11, VWA3B, MLKL, THEMIS2, SRGAP2D, KRT8P12, LILRB3, KLHDC8B, FTH1P2, DFFBP1, TPRKBP2, CITED4,
ANKRD30BP2, SAXO4, GPS2P1, MXD1, MARK3P3, CHST13, CLDN9, TNFSF14, FTH1P4, ANP32CP, SHLD2P2, MLNR, VN1R80P, CNTD1, ELOCP19, SIRPAP1, CEACAM4, SMARCE1P6, TRIB1, SPAG1, SH3GL1P3, TUT7, STX16-NPEPL1, ZCWPW1, RAB43P1,
DRC2, CYP2A7, KCNJ2, ZBTB12BP, LENEP, TBC1D3K, PLEKHG3, ARHGAP26, S100A12, VDR, MTCO1P11, IL1RAP, LILRB2, RSAD2, PPEF1, ZNF746
